TG(18:1(9Z)/20:1(11Z)/20:2n6)
Homo sapiens, Harmonizome dataset HMDB Metabolites of Enzymes

Link: http://www.hmdb.ca/metabolites/HMDB49928
Set type: metabolite
Association: protein-metabolite associations by manual literature curation
Measurement: association by literature curation

Genes (34):
SLC27A1, MOGAT2, LPL, PLB1, LIPC, APOC3, DGAT2, APOA5, CPT2, APOE, CETP, MOGAT1, LIPG, CD36, CPT1A, PNLIP, PNLIPRP2, CPT1B, MTTP, LIPE, LIPF, MOGAT3, APOA1, PNLIPRP1, LIPA,
CES1, APOA4, DGAT1, CEL, PNPLA4, P4HB, PNPLA3, MGLL, APOB
